# Localized skin lesion

Organism: Homo sapiens
Source: Human Phenotype Ontology gene annotations
Further genes annotated only to more specific terms: 922

A lesion of the skin that is located in a specific region rather than being generalized.

Genes with this phenotype in their diseases (11):
- APC (APC regulator of Wnt signaling pathway): Familial adenomatous polyposis (ORPHA:733, very rare)
- COL17A1 (collagen type XVII alpha 1 chain): Late-onset junctional epidermolysis bullosa (ORPHA:79406, occasional)
- COL7A1 (collagen type VII alpha 1 chain): Recessive dystrophic epidermolysis bullosa inversa (ORPHA:79409, frequent); Localized dystrophic epidermolysis bullosa, pretibial form (ORPHA:79410, very frequent)
- FLNA (filamin A): terminal osseous dysplasia-pigmentary defects syndrome (OMIM:300244)
- GLMN (glomulin): Glomuvenous malformation (ORPHA:83454, occasional)
- GNA14 (G protein subunit alpha 14): Tufted angioma (ORPHA:1063, frequent)
- MMP14 (matrix metallopeptidase 14): Multicentric osteolysis-nodulosis-arthropathy spectrum (ORPHA:371428, frequent)
- MMP2 (matrix metallopeptidase 2): Multicentric osteolysis-nodulosis-arthropathy spectrum (ORPHA:371428, frequent)
- NAXD (NAD(P)HX dehydratase): NAD(P)HX dehydratase deficiency (ORPHA:555402, frequent)
- NAXE (NAD(P)HX epimerase): NAD(P)HX epimerase deficiency (ORPHA:555407, occasional)
- PPOX (protoporphyrinogen oxidase): Variegate porphyria (ORPHA:79473, occasional)

Identifier: HP:0011355
Synonyms: Localised skin lesion
Parent terms: is a Abnormal skin morphology
Child terms with annotated genes: Atypical scarring of skin (88); Xanthomatosis (40); Molluscoid pseudotumors (7); Hypopigmented skin patches (114); Milia (20); Nevus (163); Aplasia/Hypoplasia of the skin (212); Skin tags (100); Skin dimple (138); Macule (242); Capillary malformation (64); Cutaneous cyst (27); Comedo (4); Annular cutaneous lesion (3); Skin fissure (14); Lichenoid skin lesion (2); Skin detachment (2); Cutaneous necrosis (1); Cutaneous horn (1); Circumferential skin creases on extremities (2); Skin pit (90); Papule (99); Skin plaque (52); Skin nodule (123); Skin vesicle (28); Skin erosion (29); Skin ulcer (134); Exuberant granulation tissue (1); Skin laceration (2)
